# SCF-dependent proteasomal ubiquitin-dependent protein catabolic process

Organism: Candidozyma auris
Source: Gene Ontology annotations
Aspect: biological process
Evidence codes: IEA electronic annotation

The chemical reactions and pathways resulting in the breakdown of a protein or peptide by hydrolysis of its peptide bonds, initiated by the covalent attachment of ubiquitin, with ubiquitin-protein ligation catalyzed by an SCF (Skp1/Cul1/F-box protein) complex, and mediated by the proteasome.

Genes annotated directly (1):
- B9J08_002749: acts upstream of or within, IEA

Identifier: GO:0031146
Synonyms: SCF-dependent proteasomal ubiquitin-dependent protein breakdown; SCF-dependent proteasomal ubiquitin-dependent protein catabolism; SCF-dependent proteasomal ubiquitin-dependent protein degradation
Parent terms: is a proteasome-mediated ubiquitin-dependent protein catabolic process
